Organism: Xenopus tropicalis
Source: Gene Ontology annotations
Aspect: molecular function
Evidence codes: IBA biological aspect of ancestor; IEA electronic annotation

Genes annotated directly (2):
- lrat (lecithin retinol acyltransferase): enables, IEA; IBA
- XB983422 (uncharacterized XB983422): enables, IEA

GO term: phosphatidylcholine-retinol O-acyltransferase activity
Catalysis of the reaction: a 1,2-diacyl-sn-glycero-3-phosphocholine + all-trans-retinol--[retinol-binding protein] = a 2-acyl-sn-glycero-3-phosphocholine + an all-trans-retinyl ester + apo--[retinol-binding protein]. Recognizes the substrate both in free form and when bound to cellular-retinol-binding-protein, but has higher affinity for the bound form.
Identifier: GO:0047173
Parent terms: is a acyltransferase activity, transferring groups other than amino-acyl groups
